# electron transfer activity

Organism: Rattus norvegicus
Source: Gene Ontology annotations
Aspect: molecular function
Evidence codes: IBA biological aspect of ancestor; IDA direct assay; IEA electronic annotation; ISO sequence orthology; ISS sequence or structural similarity; NAS non-traceable author statement; TAS traceable author statement

A molecular function representing the directed movement of electrons from one molecular entity to another, typically mediated by electron carriers or acceptors, resulting in the transfer of energy and/or the reduction-oxidation (redox) transformation of chemical species. This activity is fundamental to various biological processes, including cellular respiration and photosynthesis, as well as numerous enzymatic reactions involved in metabolic pathways.

Genes annotated directly (17):
- Steap4 (STEAP4 metalloreductase): enables, ISO
- Ndufs1 (NADH:ubiquinone oxidoreductase core subunit S1): enables, IEA; ISO
- Fdx2 (ferredoxin 2): enables, IBA; IEA; ISO
- Acadsb (acyl-CoA dehydrogenase, short/branched chain): enables, IDA PMID:8660691
- Ndor1 (NADPH dependent diflavin oxidoreductase 1): enables, IEA; ISO
- Etfb (electron transfer flavoprotein subunit beta): enables, IEA; ISS; IBA; ISO
- Cybb (cytochrome b-245 beta chain): contributes to, IEA; ISO
- Nqo2 (N-ribosyldihydronicotinamide:quinone dehydrogenase 2): enables, ISO
- Cycsl2 (cytochrome c, somatic like 2): enables, IEA; IBA
- Etfdh (electron transfer flavoprotein dehydrogenase): enables, IDA PMID:16248429; ISO
- Cyba (cytochrome b-245 alpha chain): enables, IEA; ISO
- Etfa (electron transfer flavoprotein subunit alpha): enables, NAS PMID:3415685; IEA; ISS; IBA; 1 more
- Cyct (cytochrome c, testis): enables, IEA; IBA
- Cycs (cytochrome c, somatic): enables, IEA; IBA
- Fdx1 (ferredoxin 1): enables, IBA; ISO
- Por (cytochrome p450 oxidoreductase): enables, IDA PMID:19171935
- Cyb5a (cytochrome b5 type A): enables, TAS PMID:9245704; IEA

Genes annotated directly: enables, IEA (7):
- Ciapin1 (cytokine induced apoptosis inhibitor 1)
- Cyb5b (cytochrome b5 type B)
- Cyc1 (cytochrome c-1)
- mt-Co3 (cytochrome c oxidase III, mitochondrial)
- mt-Cytb (cytochrome b, mitochondrial)
- Sdhb (succinate dehydrogenase complex iron sulfur subunit B)
- Sdhc (succinate dehydrogenase complex subunit C)

Further genes annotated to more specific terms (27):
Ndufs7, Uqcrfs1, Cox6a2, Surf1, mt-Nd6, Cox5b, mt-Co1, Cox5a, Uqcrh, mt-Nd2, Ndufs2, Aifm2, Cox7a1, Ndufv2, Ndufa10, Ndufs8, Ndufa10l1, Ndufs3, mt-Nd4, Ndufs4, Ndufv1, mt-Nd3, mt-Nd5, mt-Co2, Ndufb7,
mt-Nd4l, mt-Nd1

Identifier: GO:0009055
Parent terms: is a molecular_function
Child terms with annotated genes: cytochrome-c oxidase activity (8); electron-transferring-flavoprotein dehydrogenase activity (2); quinol-cytochrome-c reductase activity (5); NADH dehydrogenase (ubiquinone) activity (18)
